acyltransferase activity, transferring groups other than amino-acyl groups
Candida dubliniensis CD36, Gene Ontology annotations

Catalysis of the transfer of an acyl group, other than amino-acyl, from one compound (donor) to another (acceptor).

Identifier: GO:0016747
Synonyms: transferase activity, transferring acyl groups other than amino-acyl groups
Parent terms: is a acyltransferase activity
Child terms with annotated genes: 3-oxoacyl-[acyl-carrier-protein] synthase activity (1); fatty acid elongase activity (1); acetyltransferase activity (9); palmitoyltransferase activity (2); serine O-acyltransferase activity (1); succinyltransferase activity (1); protein-cysteine S-acyltransferase activity (2); lipoyl(octanoyl) transferase activity (1); sphingosine N-acyltransferase activity (1); peptide butyryltransferase activity (1); protein N-acyltransferase activity (5); NAD-dependent protein lysine deacylase activity (2)
Aspect: molecular function
Evidence codes: IEA electronic annotation

Genes annotated directly: enables, IEA (25):
ARE2, CD36_06230, CD36_10900, CD36_16420, CD36_23250, CD36_29570, CD36_31810, CD36_32320, CD36_35294, CD36_41660, CD36_73500, CD36_83750, CEM1, ERG10, FOX3, GCN5, GNA1, HPA2, LRO1, MET2, NAT4, NAT5, POT1, POT1-2, SPT10

Further genes annotated to more specific terms (12):
- ESA1 (NuA4 histone acetyltransferase complex catalytic subunit)
- LAC1 (Lac1p)
- CD36_02980 (lipoyl(octanoyl) transferase)
- MAA (acetyltransferase)
- CD36_03650 (palmitoyltransferase)
- CD36_85260 (uncharacterized protein)
- AKR1 (palmitoyltransferase)
- KGD2 (alpha-ketoglutarate dehydrogenase)
- HST1 (histone deacetylase)
- HAT1 (histone acetyltransferase catalytic subunit)
- RTT109 (H3 histone acetyltransferase)
- CD36_02540 (uncharacterized protein)
